Narcissus tazetta: curated Gene Ontology annotations
Source: UniProt-GOA
Evidence codes: IDA direct assay; ISS sequence or structural similarity

extracellular region (cellular component, GO:0005576)
- C0HLU1 (Mannose-specific lectin): located in, ISS

defense response to virus (biological process, GO:0051607)
- C0HLU1: involved in, IDA PMID:35398454
